# larval Va Capability neuron

Organism: Drosophila melanogaster
Source: Alliance of Genome Resources curated wild-type expression

Larval Capability-expressing neurosecretory neuron whose cell body is located ventrally in an abdominal segment (Kean et al., 2002; Santos et al., 2007). Its axon projects dorsomedially, passing below the central intermediate and dorsal median tracts, to reach the midline near transverse projection 3, where it joins the axon of the contralateral Va neuron (Santos et al., 2007). The two axons project dorsally together a short distance before diverging and forming a loop inside the neuropil and dorsal cortex (Santos et al., 2007). The loop closes just before the neurites leave the ventral nerve cord and innervate an abdominal neurohemal organ (Santos et al., 2007). There is one of these neurons in each A2-A4 hemineuromere (Suska et al., 2011; Gabilondo et al., 2018).

Genes expressed here (6):
- Capa (Capability): (wandering third instar larval stage, immunohistochemistry) PMID:21138435; (larval stage, immunohistochemistry) PMID:22253819; 2 more
- amon (amontillado): (wandering third instar larval stage, in situ reporter) PMID:21138435
- Kdm2 (Lysine demethylase 2): (larval stage, in situ reporter) PMID:9405303
- Vsx1 (Visual system homeobox 1): (third instar larval stage, in situ reporter) PMID:12885565
- ATP7 (ATP7): (third instar larval stage, in situ reporter) PMID:22981378
- dimm (dimmed): (embryonic stage 17, RNA in situ) PMID:12642483; (embryonic stage 16, RNA in situ) PMID:12642483; 2 more

Identifier: FBbt:00110116
Synonyms: ABCA neuron; larval abdominal Capability neuron; larval ventral abdominal Capability neuron; VA neurosecretory cell; Va-Capa neuron
Parent terms: is a larval Capability neuron; is a larval Va neurosecretory neuron
